Set: HNRNPA1
Organism: Homo sapiens
Source: Harmonizome dataset Hub Proteins Protein-Protein Interactions
Set type: hub protein
Association: protein-hub protein associations from aggregated protein-protein interaction data
Measurement: association by data aggregation
heterogeneous nuclear ribonucleoprotein A1. This gene belongs to the A/B subfamily of ubiquitously expressed heterogeneous nuclear ribonucleoproteins (hnRNPs). The hnRNPs are RNA binding proteins and they complex with heterogeneous nuclear RNA (hnRNA). These proteins are associated with pre-mRNAs in the nucleus and appear to influence pre-mRNA processing and other aspects of mRNA metabolism and transport. While all of the hnRNPs are present in the nucleus, some seem to shuttle between the nucleus and the cytoplasm. The hnRNP proteins have distinct nucleic acid binding properties. The protein encoded by this gene has two repeats of quasi-RRM domains that bind to RNAs. It is one of the most abundant core proteins of hnRNP complexes and it is localized to the nucleoplasm. This protein, along with other hnRNP proteins, is exported from the nucleus, probably bound to mRNA, and is immediately re-imported. Its M9 domain acts as both a nuclear localization and nuclear export signal. The encoded protein is involved in the packaging of pre-mRNA into hnRNP particles, transport of poly A+ mRNA from the nucleus to the cytoplasm, and may modulate splice site selection. It is also thought have a primary role in the formation of specific myometrial protein species in parturition. Multiple alternatively spliced transcript variants have been found for this gene but only two transcripts are fully described. These variants have multiple alternative transcription initiation sites and multiple polyA sites. [provided by RefSeq, Jul 2008] (NCBI Entrez Gene Database, 3178)
Link: http://www.ncbi.nlm.nih.gov/gene/3178

Genes (122):
- ABHD16A (abhydrolase domain containing 16A, phospholipase)
- ACTB (actin beta)
- AGO1 (argonaute RISC component 1)
- AGO2 (argonaute RISC catalytic component 2)
- AKT1 (AKT serine/threonine kinase 1)
- ARHGAP23 (Rho GTPase activating protein 23)
- ARID2 (AT-rich interaction domain 2)
- ARRB1 (arrestin beta 1)
- ARRB2 (arrestin beta 2)
- BUD13 (BUD13 spliceosome associated protein)
- C11orf68 (chromosome 11 open reading frame 68)
- CAPN2 (calpain 2)
- CBX1 (chromobox 1)
- CCNT1 (cyclin T1)
- CDK1 (cyclin dependent kinase 1)
- CDK9 (cyclin dependent kinase 9)
- CENPC (centromere protein C)
- CEP55 (centrosomal protein 55)
- CSNK1E (casein kinase 1 epsilon)
- CSNK2A1 (casein kinase 2 alpha 1)
- CTCF (CCCTC-binding factor)
- CTNNB1 (catenin beta 1)
- CUTA (cutA divalent cation tolerance homolog)
- DDX17 (DEAD-box helicase 17)
- DDX5 (DEAD-box helicase 5)
- DHRS2 (dehydrogenase/reductase 2)
- ECPAS (Ecm29 proteasome adaptor and scaffold)
- EIF4A3 (eukaryotic translation initiation factor 4A3)
- ESR1 (estrogen receptor 1)
- FEN1 (flap structure-specific endonuclease 1)
- FRMD4A (FERM domain containing 4A)
- GABARAP (GABA type A receptor-associated protein)
- GABARAPL1 (GABA type A receptor associated protein like 1)
- GABARAPL2 (GABA type A receptor associated protein like 2)
- GRB2 (growth factor receptor bound protein 2)
- GTF2A1 (general transcription factor IIA subunit 1)
- GTF2E2 (general transcription factor IIE subunit 2)
- H2AX (H2A.X variant histone)
- HMGA1 (high mobility group AT-hook 1)
- HNRNPA1 (heterogeneous nuclear ribonucleoprotein A1)
- HNRNPA2B1 (heterogeneous nuclear ribonucleoprotein A2/B1)
- HNRNPAB (heterogeneous nuclear ribonucleoprotein A/B)
- HNRNPC (heterogeneous nuclear ribonucleoprotein C)
- HNRNPDL (heterogeneous nuclear ribonucleoprotein D like)
- HNRNPH1 (heterogeneous nuclear ribonucleoprotein H1)
- HNRNPK (heterogeneous nuclear ribonucleoprotein K)
- HNRNPL (heterogeneous nuclear ribonucleoprotein L)
- HNRNPM (heterogeneous nuclear ribonucleoprotein M)
- HNRNPR (heterogeneous nuclear ribonucleoprotein R)
- HNRNPUL2 (heterogeneous nuclear ribonucleoprotein U like 2)
- HSP90AB1 (heat shock protein 90 alpha family class B member 1)
- HSPA2 (heat shock protein family A (Hsp70) member 2)
- HSPA9 (heat shock protein family A (Hsp70) member 9)
- IGF2BP1 (insulin like growth factor 2 mRNA binding protein 1)
- IGF2BP2 (insulin like growth factor 2 mRNA binding protein 2)
- IGF2BP3 (insulin like growth factor 2 mRNA binding protein 3)
- ILF2 (interleukin enhancer binding factor 2)
- ILF3 (interleukin enhancer binding factor 3)
- KHDRBS2 (KH RNA binding domain containing, signal transduction associated 2)
- KHSRP (KH-type splicing regulatory protein)
- LARP7 (La ribonucleoprotein 7, transcriptional regulator)
- MAP1LC3A (microtubule associated protein 1 light chain 3 alpha)
- MAP1LC3B (microtubule associated protein 1 light chain 3 beta)
- MAP3K14 (mitogen-activated protein kinase kinase kinase 14)
- MAPK13 (mitogen-activated protein kinase 13)
- MAPK14 (mitogen-activated protein kinase 14)
- MEPCE (methylphosphate capping enzyme)
- MKNK1 (MAPK interacting serine/threonine kinase 1)
- MOV10 (Mov10 RNA helicase)
- MRPL37 (mitochondrial ribosomal protein L37)
- MRPS27 (mitochondrial ribosomal protein S27)
- NCOA3 (nuclear receptor coactivator 3)
- NFKBIA (NFKB inhibitor alpha)
- NNT (nicotinamide nucleotide transhydrogenase)
- NOD2 (nucleotide binding oligomerization domain containing 2)
- PABPC1 (poly(A) binding protein cytoplasmic 1)
- PABPC4 (poly(A) binding protein cytoplasmic 4)
- PABPN1 (poly(A) binding protein nuclear 1)
- PHYHIP (phytanoyl-CoA 2-hydroxylase interacting protein)
- PIAS1 (protein inhibitor of activated STAT 1)
- PLOD2 (procollagen-lysine,2-oxoglutarate 5-dioxygenase 2)
- PLOD3 (procollagen-lysine,2-oxoglutarate 5-dioxygenase 3)
- PRKCZ (protein kinase C zeta)
- PRMT1 (protein arginine methyltransferase 1)
- PRMT8 (protein arginine methyltransferase 8)
- PRRC2A (proline rich coiled-coil 2A)
- PURA (purine rich element binding protein A)
- RBM39 (RNA binding motif protein 39)
- RBM8A (RNA binding motif protein 8A)
- RBMX (RNA binding motif protein X-linked)
- RECQL4 (RecQ like helicase 4)
- RIPK3 (receptor interacting serine/threonine kinase 3)
- ROCK1 (Rho associated coiled-coil containing protein kinase 1)
- RPAP1 (RNA polymerase II associated protein 1)
- RPL21 (ribosomal protein L21)
- RRP1B (ribosomal RNA processing 1B)
- SAFB (scaffold attachment factor B)
- SAP25 (Sin3A associated protein 25)
- SF3A2 (splicing factor 3a subunit 2)
- SHOC2 (SHOC2 leucine rich repeat scaffold protein)
- SNU13 (small nuclear ribonucleoprotein 13)
- SREK1 (splicing regulatory glutamic acid and lysine rich protein 1)
- SRP72 (signal recognition particle 72)
- SRRM2 (serine/arginine repetitive matrix 2)
- SUFU (SUFU negative regulator of hedgehog signaling)
- SYNCRIP (synaptotagmin binding cytoplasmic RNA interacting protein)
- SYTL2 (synaptotagmin like 2)
- TARDBP (TAR DNA binding protein)
- TNPO1 (transportin 1)
- TOP1 (DNA topoisomerase I)
- TOPORS (TOP1 binding arginine/serine rich protein, E3 ubiquitin ligase)
- TRIM69 (tripartite motif containing 69)
- TTF2 (transcription termination factor 2)
- UBR1 (ubiquitin protein ligase E3 component n-recognin 1)
- UBR2 (ubiquitin protein ligase E3 component n-recognin 2)
- UPF3A (UPF3A regulator of nonsense mediated mRNA decay)
- UPF3B (UPF3B regulator of nonsense mediated mRNA decay)
- XRN1 (5'-3' exoribonuclease 1)
- YBX1 (Y-box binding protein 1)
- YTHDF2 (YTH N6-methyladenosine RNA binding protein F2)
- YWHAZ (tyrosine 3-monooxygenase/tryptophan 5-monooxygenase activation protein zeta)
- ZFR (zinc finger RNA binding protein)
